Organism: Homo sapiens
Source: Harmonizome dataset GeneRIF Biological Term Annotations
Set type: biological term
Association: gene-biological term associations from literature-supported statements describing functions of genes
Measurement: association by literature curation

Genes (9):
ABO, ACOX1, C1GALT1, COLGALT1, DAG1, DCN, GALT, GNPAT, ST6GALNAC2

Gene set: galactosyltransferase
